Organism: Homo sapiens
Source: Harmonizome dataset WikiPathways Pathways 2024
Set type: pathway
Association: protein-pathway associations from curated pathways
Measurement: association by literature curation

Genes (20):
PDGFRA KIT ABCB1 ABL1 PIM2 PDGFRB SPRED2 FLT1 GADD45A PIM1 NOP2 CDKN1B SKP2 CSF1R MYC FOXO3 LYL1 GAB2 ABCG2 BCR

Gene list: Imatinib and chronic myeloid leukemia
Link: https://www.wikipathways.org/pathways/WP3640.html
